# Brain - Spinal Cord (Cervical C-1) Female 60-69

Organism: Homo sapiens
Source: Enrichr library GTEx Tissues V8 2023
Set type: genes expressed above or below average in a tissue or tissue sample
Resource: https://gtexportal.org/home/

Up-regulated or higher (100):
MVB12B, GPM6B, EVI2A, TNFRSF21, DPYSL5, ZNF488, MOG, PSRC1, OR9A2, MTMR10, LHPP, TMEM144, MTURN, DBNDD2, MBP, SIGLEC8, PKP4, CNTN2, CHADL, BACE1, PAQR4, PAQR8, PEA15, FEZ1, TBC1D12,
PAIP2B, FGFR2, RBM11, TF, SIRT2, RAPGEF5, CA14, SLC44A1, TREM2, RND2, KLK6, GFAP, FMNL2, TP53INP2, LRRC63, GPR62, NKX6-2, PEX5L, FNTB, CMTM5, AGPAT4, MARCKSL1, ADORA3, TRIM41, MAG,
SLAIN1, HOXB8, GPR37, NKAIN2, SLC5A11, MOBP, HMSD, GPR151, GAL3ST1, ANLN, C21orf91, UGT8, CARNS1, PRRG1, SYNJ2, GJC2, CNTNAP4, C10orf90, NKX2-2, HOXD1, APLP1, PAQR6, TRAK2, ABCA2, PIP4K2A,
PACS2, HAPLN2, ERMN, FA2H, CTNNA3, PCSK6, S100B, RASSF2, SAP18, PLP1, MYRF, STMN4, ANKRD40, NIPA1, ST18, CLDND1, TUBA1A, DTNB, SEMA4D, CDK18, CNP, BCAS1, PLEKHB1, MAP7, TMEM151A
